# 15720813-TableS2b

Organism: Homo sapiens
Source: Harmonizome dataset GeneSigDB Published Gene Signatures
Set type: PubMedID
Association: gene-PubMedID associations by PubMedID of publication reporting gene signature
Measurement: association by data aggregation

Genes (82):
- AKAP1 (A-kinase anchoring protein 1)
- AMFR (autocrine motility factor receptor)
- AP3M2 (adaptor related protein complex 3 subunit mu 2)
- ARHGEF7 (Rho guanine nucleotide exchange factor 7)
- ATP2B1 (ATPase plasma membrane Ca2+ transporting 1)
- ATPAF1 (ATP synthase mitochondrial F1 complex assembly factor 1)
- BCL2L2 (BCL2 like 2)
- BEX1 (brain expressed X-linked 1)
- C1orf115 (chromosome 1 open reading frame 115)
- CAMK2D (calcium/calmodulin dependent protein kinase II delta)
- CASP7 (caspase 7)
- CDH13 (cadherin 13)
- CHN1 (chimerin 1)
- CNPY2 (canopy FGF signaling regulator 2)
- CNTN1 (contactin 1)
- COX6A1 (cytochrome c oxidase subunit 6A1)
- CRHBP (corticotropin releasing hormone binding protein)
- CRYM (crystallin mu)
- CYFIP2 (cytoplasmic FMR1 interacting protein 2)
- DAP3 (death associated protein 3)
- DKK3 (dickkopf Wnt signaling pathway inhibitor 3)
- EFNB3 (ephrin B3)
- EHD3 (EH domain containing 3)
- ENPP2 (ectonucleotide pyrophosphatase/phosphodiesterase 2)
- ETS2 (ETS proto-oncogene 2, transcription factor)
- FBN1 (fibrillin 1)
- FIP1L1 (factor interacting with PAPOLA and CPSF1)
- FRY (FRY microtubule binding protein)
- GABRG2 (gamma-aminobutyric acid type A receptor subunit gamma2)
- GFAP (glial fibrillary acidic protein)
- GLG1 (golgi glycoprotein 1)
- GPAM (glycerol-3-phosphate acyltransferase, mitochondrial)
- GPR19 (G protein-coupled receptor 19)
- GRIA1 (glutamate ionotropic receptor AMPA type subunit 1)
- GRIN2A (glutamate ionotropic receptor NMDA type subunit 2A)
- HBEGF (heparin binding EGF like growth factor)
- HIPK2 (homeodomain interacting protein kinase 2)
- HLA-DMB (major histocompatibility complex, class II, DM beta)
- HLA-DQB1 (major histocompatibility complex, class II, DQ beta 1)
- HLF (HLF transcription factor, PAR bZIP family member)
- INA (internexin neuronal intermediate filament protein alpha)
- ITPK1 (inositol-tetrakisphosphate 1-kinase)
- KCNAB2 (potassium voltage-gated channel subfamily A regulatory beta subunit 2)
- KCNK1 (potassium two pore domain channel subfamily K member 1)
- KIDINS220 (kinase D interacting substrate 220)
- KLK6 (kallikrein related peptidase 6)
- LDB2 (LIM domain binding 2)
- LETM1 (leucine zipper and EF-hand containing transmembrane protein 1)
- MADD (MAP kinase activating death domain)
- MAL (mal, T cell differentiation protein (MAL blood group))
- MAST3 (microtubule associated serine/threonine kinase 3)
- MEF2C (myocyte enhancer factor 2C)
- MLLT11 (MLLT11 transcription factor 7 cofactor)
- MOBP (myelin associated oligodendrocyte basic protein)
- NEK4 (NIMA related kinase 4)
- NELL2 (neural EGFL like 2)
- NPTX1 (neuronal pentraxin 1)
- NTN4 (netrin 4)
- OPCML (opioid binding protein/cell adhesion molecule like)
- PAIP2B (poly(A) binding protein interacting protein 2B)
- PDE1A (phosphodiesterase 1A)
- PLEKHH1 (pleckstrin homology, MyTH4 and FERM domain containing H1)
- PRKCB (protein kinase C beta)
- PTGDS (prostaglandin D2 synthase)
- PTPRN2 (protein tyrosine phosphatase receptor type N2)
- PTPRR (protein tyrosine phosphatase receptor type R)
- R3HDM1 (R3H domain containing 1)
- RCAN2 (regulator of calcineurin 2)
- RGS7 (regulator of G protein signaling 7)
- RNF207 (ring finger protein 207)
- RNPC3 (RNA binding region (RNP1, RRM) containing 3)
- RYR2 (ryanodine receptor 2)
- SERPINI1 (serpin family I member 1)
- SHANK2 (SH3 and multiple ankyrin repeat domains 2)
- SMARCC2 (SWI/SNF related BAF chromatin remodeling complex subunit C2)
- SNCA (synuclein alpha)
- SPI1 (Spi-1 proto-oncogene)
- SPOCK1 (SPARC (osteonectin), cwcv and kazal like domains proteoglycan 1)
- TAGLN3 (transgelin 3)
- TBX2 (T-box transcription factor 2)
- TMEM165 (transmembrane protein 165)
- ZIM2 (zinc finger imprinted 2)

Study: PMID:15720813
Link: http://genesigdb.org/genesigdb/signaturedetail.jsp?signatureId=15720813-TableS2b
